Gene set: MP_ABNORMAL_RENAL_TUBULE_EPITHELIAL_CELL_PRIMARY_CILIUM_MORPHOLOGY
Species: Mus musculus
Database: MSigDB 2026.2.Mm, Mammalian Phenotype Ontology
Description: any structural anomaly of the single non-motile cilium of a renal tubule epithelial cell that projects into the luminal space of the tubules where it is thought to act as a flow sensor
Exact source: MP:0011066

Members (16):
- Inpp5e (inositol polyphosphate-5-phosphatase E)
- B9d1 (B9 protein domain 1)
- Arhgap35 (Rho GTPase activating protein 35)
- Alms1 (ALMS1, centrosome and basal body associated)
- Bbs4 (Bardet-Biedl syndrome 4)
- Pkhd1 (polycystic kidney and hepatic disease 1)
- Mks1 (MKS transition zone complex subunit 1)
- Wwtr1 (WW domain containing transcription regulator 1)
- Tmem67 (transmembrane protein 67)
- Cplane1 (ciliogenesis and planar polarity effector 1)
- Glis3 (GLIS family zinc finger 3)
- Cc2d2a (coiled-coil and C2 domain containing 2A)
- Nphp3 (nephronophthisis 3 (adolescent))
- Nek9 (NIMA (never in mitosis gene a)-related expressed kinase 9)
- Ift88 (intraflagellar transport 88)
- Cep290 (centrosomal protein 290)
